Protein R deficiency
Homo sapiens, Enrichr library Rare Diseases GeneRIF ARCHS4 Predictions

Set type: genes associated with a disease
Resource: https://www.ncbi.nlm.nih.gov/gene/about-generif

Genes (200):
HGD, ADH1B, TRIM25, EMILIN2, HSD17B6, ABCD1, GK, ABCB4, PRKCD, FGB, CYP2C9, ORM2, CYP2D6, CYP27A1, NAGLU, SLCO2B1, MST1, PCK2, SELENOP, MAN2B1, MTND4P20, APOC3, SLC22A1, PROC, AFM,
SERPINA1, FOSL2, MBL2, CYP4F3, CTDSP1, OGFR, GJB1, MYO9B, TNS3, PLG, LILRB2, TLN1, INHBC, CD302, MAT1A, UGT2B4, SBNO2, CTSZ, ITIH3, CD68, AGT, H6PD, CHST15, GNS, ADH6,
CYP4A11, SERPINC1, HGFAC, CFHR2, TGOLN2, DPYS, EPHX1, GAA, IGF2R, UGT2B10, ALB, F2, HPD, POR, ISY1-RAB43, GRN, TMEM127, PLEKHO2, ZDHHC5, HPR, ANO6, F11, ACSM5, C6, SERPINA7,
ITIH2, APOC1, GLYCTK, AMBP, CEBPB, SEC16B, CREG1, ADH1A, ARHGEF11, GYS2, LRG1, AOX1, OTC, PACSIN2, APOH, SERPINA11, CERS2, APOC4-APOC2, TOM1, NINJ1, RRBP1, HNMT, SERPINF2, C8A, KHNYN,
WDR81, SNTB1, CPB2, CFB, SAA4, C2, ASGR2, PRODH2, GRINA, F5, F7, VASP, SERPING1, AKR1C4, LAMP1, ARAP1, RP5-966M1.6, APOC2, C8B, RXRA, UGT1A4, TGFBR2, SLC38A3, ABCG8, MST1P2,
LRP10, FGG, NUCB1, TNIP1, UROC1, TMBIM1, ORM1, TMEM63B, C3, SDS, FGL1, PICALM, HCK, C3P1, F9, FURIN, HPX, MGAT1, ASGR1, SLC2A2, PFKFB3, VTN, PSAP, MAPKAPK2, C4A,
TF, HP, HAO1, CYP2C8, UGT2B7, ITIH4, SERPIND1, BAAT, ACSL1, IL13RA1, C1RL, CYP2E1, PAH, C4B, RP4-608O15.3, SLC25A47, ITIH1, STK40, CTSA, ANG, FCGRT, ALDH4A1, C4BPA, CFHR5, SIRPA,
KNG1, FTCD, STOM, HPN, SERPINA4, ARG1, SLC22A7, SLCO1B1, SLC15A3, AQP9, NPL, TPP1, C1S, C5, A2M, BCL3, TBC1D2B, SQOR, TMEM176A, APOA5, AGXT, EHBP1L1, ARHGEF10L, FGA, ANGPTL3
